# Charcot-Marie-Tooth disease dominant intermediate D

Organism: Xenopus tropicalis
Source: Alliance of Genome Resources disease annotations
Evidence codes: IEA electronic annotation

A Charcot-Marie-Tooth disease intermediate type that has material basis in heterozygous mutation in the myelin protein-zero gene (MPZ) on chromosome 1q23.

Associated genes (1):
- mpz (myelin protein zero): implicated via orthology, IEA based on MPZ (Hsa)

Identifier: DOID:0110200
Synonyms: autosomal dominant intermediate Charcot-Marie-Tooth disease type D; Charcot-Marie-Tooth Neuropathy, Dominant Intermediate D; CMTDID; DI-CMTD
Parent terms: is a Charcot-Marie-Tooth disease intermediate type; is a autosomal dominant disease
